Gene list: Polyneuropathy, Motor
Species: Homo sapiens
Database: Harmonizome dataset DisGeNET Gene-Disease Associations
Link: https://www.disgenet.org/browser/0/1/0/C0271683
Set type: disease
Association: gene-disease associations curated from genetic association studies
Measurement: genetic association by data aggregation from genome-wide association and other genetic association studies

Genes (32):
- AGRN (agrin)
- AGTPBP1 (ATP/GTP binding carboxypeptidase 1)
- ALDH18A1 (aldehyde dehydrogenase 18 family member A1)
- ARL6IP1 (ARL6 interacting reticulophagy regulator 1)
- BSCL2 (BSCL2 lipid droplet biogenesis associated, seipin)
- CHAT (choline O-acetyltransferase)
- COL13A1 (collagen type XIII alpha 1 chain)
- CTDP1 (CTD phosphatase 1)
- EPO (erythropoietin)
- GARS1 (glycyl-tRNA synthetase 1)
- HINT1 (histidine triad nucleotide binding protein 1)
- IGHMBP2 (immunoglobulin mu DNA binding protein 2)
- MYO9A (myosin IXA)
- PMP22 (peripheral myelin protein 22)
- PNPLA6 (patatin like domain 6, lysophospholipase)
- POMC (proopiomelanocortin)
- PPOX (protoporphyrinogen oxidase)
- REEP1 (receptor accessory protein 1)
- SCO2 (synthesis of cytochrome C oxidase 2)
- SCP2 (sterol carrier protein 2)
- SLC12A6 (solute carrier family 12 member 6)
- SLC18A3 (solute carrier family 18 member A3)
- SLC25A1 (solute carrier family 25 member 1)
- SLC5A7 (solute carrier family 5 member 7)
- SNAP25 (synaptosome associated protein 25)
- SPG11 (SPG11 vesicle trafficking associated, spatacsin)
- SYT2 (synaptotagmin 2)
- TFG (trafficking from ER to golgi regulator)
- TRPV4 (transient receptor potential cation channel subfamily V member 4)
- TTR (transthyretin)
- VAMP1 (vesicle associated membrane protein 1)
- WDHD1 (WD repeat and HMG-box DNA binding protein 1)
